Therapeutic Target Database, clinical trial target

Drugs by highest clinical status
Phase 1: GSK3186899
Investigative: THZ531

Function: Cyclin-dependent kinase that phosphorylates the C-terminal domain (CTD) of the large subunit of RNA polymerase II (POLR2A), thereby acting as a key regulator of transcription elongation. Regulates the expression of genes involved in DNA repair and is required for the maintenance of genomic stability. Preferentially phosphorylates 'Ser-5' in CTD repeats that are already phosphorylated at 'Ser-7', but can also phosphorylate 'Ser-2'. Required for RNA splicing, possibly by phosphorylating SRSF1/SF2. Involved in regulation of MAP kinase activity, possibly leading to affect the response to estrogen inhibitors.
EC number: EC 2.7.11.22
Class: Kinase
Synonyms: Cdc2-related kinase, arginine/serine-rich; CrkRS; Cell division cycle 2-related protein kinase 7; CDC2-related protein kinase 7; Cell division protein kinase 12; hCDK12
Gene: CDK12
Target: Cyclin-dependent kinase 12 (CDK12)
